Organism: Drosophila melanogaster
Source: Gene Ontology annotations
Aspect: biological process
Further genes annotated only to more specific terms: 304
Evidence codes: IBA biological aspect of ancestor; IDA direct assay; IEA electronic annotation; IMP mutant phenotype; ISS sequence or structural similarity; NAS non-traceable author statement

Genes annotated directly (12):
- CG13623 (uncharacterized protein): involved in, ISS; IBA
- Ccs (Copper chaperone for superoxide dismutase): involved in, IDA PMID:18948262
- CG33502 (uncharacterized protein): involved in, NAS PMID:29491838; ISS; IBA
- twr (twisted bristles roughened eye): involved in, IEA; ISS; IBA
- CG32500 (uncharacterized protein): involved in, NAS PMID:29491838; ISS; IBA
- CG1847 (uncharacterized protein): involved in, ISS
- CG31126 (uncharacterized protein): involved in, NAS PMID:29491838
- CG3420 (uncharacterized protein): involved in, ISS; IBA
- por (porcupine): involved in, IMP (causally upstream of positive regulation of glycoprotein biosynthetic process) PMID:11821428
- CG32857 (uncharacterized protein): involved in, NAS PMID:29491838; ISS; IBA
- Spp (Signal peptide peptidase): involved in, IMP PMID:20189678; IBA
- Ciao1 (Ciao1): involved in, ISS

Genes annotated directly: involved in, IEA (23):
ste24a CG30082 CG43335 CG8728 CG43742 CG11110 Tsp3A Ser7 Tsp86D Dredd CG31219 PIG-O CG33672 CG10232 CG18636 CG30087 Dpm1 CG30088 CG9240 CG11313 grass CG1773 CG30002

Genes annotated directly: involved in, IBA (7):
Atox1, CG32099, CG7950, MagR, shv, Tasp1, vnc

Genes annotated directly: involved in, IEA; IBA (6):
Spase12, galla-2, Spase22-23, galla-1, Mms19, Spase25

GO term: protein maturation
Any process leading to the attainment of the full functional capacity of a protein.
Identifier: GO:0051604
Parent terms: is a protein metabolic process; part of gene expression
Child terms with annotated genes: protein folding (151); N-terminal protein amino acid acetylation (3); peptide pheromone maturation (1); peptidyl-hypusine biosynthetic process (2); protein lipoylation (3); attachment of GPI anchor to protein (5); protein processing (98); protein activation cascade (29); CAAX-box protein maturation (5); GPI anchor remodelling (4); GPI anchored protein biosynthesis (34)
